Organism: Homo sapiens
Source: Human Phenotype Ontology gene annotations

Genes with this phenotype in their diseases (2):
- MCM6 (minichromosome maintenance complex component 6): Lactose Intolerance, Adult Type (OMIM:223100)
- SI (sucrase-isomaltase): Congenital sucrase-isomaltase deficiency (ORPHA:35122, frequent)

Phenotype: Flatulence
Passage of excessive amounts of gas and the feeling of abdominal fullness and bloating.
Identifier: HP:0033589
Parent terms: is a Abdominal symptom
